Compound: ENROFLOXACIN
Species: Homo sapiens
Database: Probes & Drugs

Targets (7):
- LMNA (lamin A/C): biochemical pActivity 5.6
- HPGD (15-hydroxyprostaglandin dehydrogenase): biochemical pActivity 4.78
- KDM4E (lysine demethylase 4E): biochemical pActivity 5.0
- SKA: biochemical pActivity 5.89
- ALDH1A1 (aldehyde dehydrogenase 1 family member A1): biochemical pActivity 4.53
- HSD17B10 (hydroxysteroid 17-beta dehydrogenase 10): biochemical pActivity 4.6
- MAPT (microtubule associated protein tau): biochemical pActivity 4.45
